Organism: Gallus gallus
Source: miRDB v6.0
Method: targets predicted by MirTarget, scored from 50 to 100; a score above 80 is most likely real

Predicted targets, score 80 to 90 (114):
- NTRK2 (neurotrophic receptor tyrosine kinase 2)
- AFTPH (aftiphilin)
- ARHGEF38 (Rho guanine nucleotide exchange factor 38)
- FAM217B (family with sequence similarity 217 member B)
- DGAT2 (diacylglycerol O-acyltransferase 2)
- ADRA2C (adrenoceptor alpha 2C)
- NPEPL1 (aminopeptidase-like 1)
- FYB1 (FYN binding protein 1)
- AKR1E2 (aldo-keto reductase family 1 member E2)
- UBR3 (ubiquitin protein ligase E3 component n-recognin 3 (putative))
- LARP6 (La ribonucleoprotein 6, translational regulator)
- SOAT1 (sterol O-acyltransferase 1)
- RNASEH2B (ribonuclease H2 subunit B)
- CHERP (calcium homeostasis endoplasmic reticulum protein)
- TMC7 (transmembrane channel like 7)
- DCUN1D1 (defective in cullin neddylation 1 domain containing 1)
- KCNJ6 (potassium inwardly rectifying channel subfamily J member 6)
- CACNA2D1 (calcium voltage-gated channel auxiliary subunit alpha2delta 1)
- TMEM168 (transmembrane protein 168)
- COL26A1 (collagen type XXVI alpha 1 chain)
- KCNMA1 (potassium calcium-activated channel subfamily M alpha 1)
- YWHAZ (tyrosine 3-monooxygenase/tryptophan 5-monooxygenase activation protein zeta)
- FAM81B (family with sequence similarity 81 member B)
- KCND2 (potassium voltage-gated channel subfamily D member 2)
- PTBP3 (polypyrimidine tract binding protein 3)
- PDIK1L (PDLIM1 interacting kinase 1 like)
- PTPN21 (protein tyrosine phosphatase non-receptor type 21)
- MINAR1 (membrane integral NOTCH2 associated receptor 1)
- VSTM2A (V-set and transmembrane domain containing 2A)
- PAPD7 (poly(A) RNA polymerase D7, non-canonical)
- WDR47 (WD repeat domain 47)
- IDUA (iduronidase, alpha-L-)
- RAB8A (RAB8A, member RAS oncogene family)
- EPC2 (enhancer of polycomb homolog 2)
- HDIP1 (HDAC and MIER1 interacting protein 1)
- RNF43 (ring finger protein 43)
- C3orf70 (chromosome 3 open reading frame 70)
- HHIP (hedgehog interacting protein)
- CDC7 (cell division cycle 7)
- XKR4 (XK related 4)
- PHC3 (polyhomeotic homolog 3)
- GPR12 (G protein-coupled receptor 12)
- FAR1 (fatty acyl-CoA reductase 1)
- MICU3 (mitochondrial calcium uptake family member 3)
- MCTP2 (multiple C2 and transmembrane domain containing 2)
- ARK2N (arkadia (RNF111) N-terminal like PKA signaling regulator 2N)
- MBNL1 (muscleblind like splicing regulator 1)
- IQSEC1 (IQ motif and Sec7 domain 1)
- TOLLIP (toll interacting protein)
- PCASP3 (paracaspase 3)
- KCNH5 (potassium voltage-gated channel subfamily H member 5)
- GUCY1A2 (guanylate cyclase 1 soluble subunit alpha 2)
- TMEM68 (transmembrane protein 68)
- COL5A2 (collagen type V alpha 2 chain)
- EPHA6 (EPH receptor A6)
- LARP4 (La ribonucleoprotein domain family member 4)
- STRN (striatin)
- NOBOX (NOBOX oogenesis homeobox)
- RAB5A (RAB5A, member RAS oncogene family)
- RBM43 (RNA binding motif protein 43)
- LGALSL2 (galectin like 2)
- STXBP5L (syntaxin binding protein 5 like)
- LPP (LIM domain containing preferred translocation partner in lipoma)
- ADAMTS18 (ADAM metallopeptidase with thrombospondin type 1 motif 18)
- MBTD1 (mbt domain containing 1)
- CD99L2 (CD99 molecule like 2)
- CPE (carboxypeptidase E)
- TM9SF3 (transmembrane 9 superfamily member 3)
- LOC420552 (uncharacterized LOC420552)
- SPAG9 (sperm associated antigen 9)
- FYCO1 (FYVE and coiled-coil domain autophagy adaptor 1)
- RTKN2 (rhotekin 2)
- JAKMIP2 (janus kinase and microtubule interacting protein 2)
- ACSL4 (acyl-CoA synthetase long chain family member 4)
- GRIN2A (glutamate ionotropic receptor NMDA type subunit 2A)
- TMEM245 (transmembrane protein 245)
- RFT1 (RFT1 homolog)
- SLITRK5 (SLIT and NTRK like family member 5)
- CEP120 (centrosomal protein 120)
- SEC61A2 (Sec61 translocon alpha 2 subunit)
- ZNF341 (zinc finger protein 341)
- SMYD3 (SET and MYND domain containing 3)
- ADAM22 (ADAM metallopeptidase domain 22)
- LOC101747500 (granulocyte-macrophage colony-stimulating factor receptor subunit alpha-like)
- SCUBE1 (signal peptide, CUB domain and EGF like domain containing 1)
- KLHL11 (kelch like family member 11)
- CAMSAP1 (calmodulin regulated spectrin associated protein 1)
- RD3 (retinal degeneration 3)
- OTOP3 (otopetrin 3)
- CYB561 (cytochrome b561)
- NF1 (neurofibromin 1)
- ECM2 (extracellular matrix protein 2)
- KCNA6 (potassium voltage-gated channel subfamily A member 6)
- EDEM3 (ER degradation enhancing alpha-mannosidase like protein 3)
- SLC10A2 (solute carrier family 10 member 2)
- ATP13A3 (ATPase 13A3)
- NIPSNAP2 (nipsnap homolog 2)
- TASP1 (taspase 1)
- ATAD2 (ATPase family, AAA domain containing 2)
- CRHR2 (corticotropin releasing hormone receptor 2)
- SYN3 (synapsin III)
- MAP3K4 (mitogen-activated protein kinase kinase kinase 4)
- FRMD1 (FERM domain containing 1)
- ITGA6 (integrin subunit alpha 6)
- LOC420808 (probable 2-ketogluconate reductase-like)
- CNOT6L (CCR4-NOT transcription complex subunit 6 like)
- KLHL1 (kelch like family member 1)
- DDX52 (DExD-box helicase 52)
- VGLL1 (vestigial like family member 1)
- ELFN2 (extracellular leucine rich repeat and fibronectin type III domain containing 2)
- GLE1 (GLE1 RNA export mediator)
- CADM2 (cell adhesion molecule 2)
- DGKD (diacylglycerol kinase delta)
- TIPIN (TIMELESS interacting protein)

Predicted targets, score 90 to 100 (66):
- PLCB4 (phospholipase C beta 4)
- ZFAND5 (zinc finger AN1-type containing 5)
- B4GALT6 (beta-1,4-galactosyltransferase 6)
- RBMS3 (RNA binding motif single stranded interacting protein 3)
- CDCA2 (cell division cycle associated 2)
- TNFAIP8L3 (TNF alpha induced protein 8 like 3)
- SERPINB5 (serpin family B member 5)
- MILR1 (mast cell immunoglobulin like receptor 1)
- NUDT12 (nudix hydrolase 12)
- RNF14 (ring finger protein 14)
- KIF1B (kinesin family member 1B)
- SLC33A1 (solute carrier family 33 member 1)
- RBPJ (recombination signal binding protein for immunoglobulin kappa J region)
- AAED1 (AhpC/TSA antioxidant enzyme domain containing 1)
- MCC (mutated in colorectal cancers)
- KTN1 (kinectin 1)
- LIN7A (lin-7 homolog A, crumbs cell polarity complex component)
- NXNL1 (nucleoredoxin-like 1)
- GAREM1 (GRB2 associated regulator of MAPK1 subtype 1)
- GLIPR1L (GLI pathogenesis-related 1-like)
- NID2 (nidogen 2)
- PCM1 (pericentriolar material 1)
- RDH14 (retinol dehydrogenase 14 (all-trans/9-cis/11-cis))
- DERL1 (derlin 1)
- CDV3 (CDV3 homolog)
- INSYN2A (inhibitory synaptic factor 2A)
- PRKAR2A (protein kinase cAMP-dependent type II regulatory subunit alpha)
- CRISPLD1 (cysteine rich secretory protein LCCL domain containing 1)
- CNTN1 (contactin 1)
- UTP11 (UTP11, small subunit processome component homolog)
- ATP2B1 (ATPase plasma membrane Ca2+ transporting 1)
- PSMD11 (proteasome 26S subunit, non-ATPase 11)
- SNAPC4 (small nuclear RNA activating complex polypeptide 4)
- SREK1 (splicing regulatory glutamic acid and lysine rich protein 1)
- EDNRA (endothelin receptor type A)
- BTRC (beta-transducin repeat containing E3 ubiquitin protein ligase)
- CD109 (CD109 molecule)
- LPGAT1 (lysophosphatidylglycerol acyltransferase 1)
- CHD1W (chromodomain helicase DNA binding protein 1W)
- SCAI (suppressor of cancer cell invasion)
- BCR (BCR activator of RhoGEF and GTPase)
- B3GNT2 (UDP-GlcNAc:betaGal beta-1,3-N-acetylglucosaminyltransferase 2)
- SDAD1 (SDA1 domain containing 1)
- MALRD1 (MAM and LDL receptor class A domain containing 1)
- AHI1 (Abelson helper integration site 1)
- SESN3 (sestrin 3)
- WHSC1 (Wolf-Hirschhorn syndrome candidate 1)
- FUT9 (fucosyltransferase 9)
- EXOC5 (exocyst complex component 5)
- GPR19 (G protein-coupled receptor 19)
- KATNBL1 (katanin regulatory subunit B1 like 1)
- SNX32 (sorting nexin 32)
- CCSER1 (coiled-coil serine rich protein 1)
- TTC39B (tetratricopeptide repeat domain 39B)
- C1GALT1 (core 1 synthase, glycoprotein-N-acetylgalactosamine 3-beta-galactosyltransferase 1)
- DDX49 (DEAD-box helicase 49)
- HESX1 (HESX homeobox 1)
- CCDC66 (coiled-coil domain containing 66)
- C6orf62 (C6orf62 homolog)
- STOX2 (storkhead box 2)
- RASSF2 (Ras association domain family member 2)
- KLHL14 (kelch like family member 14)
- NRP2 (neuropilin 2)
- ATP1B3 (ATPase Na+/K+ transporting subunit beta 3)
- FAM199X (family with sequence similarity 199X)
- OSBPL8 (oxysterol binding protein like 8)

Transcript models since retired from RefSeq, score 80 or more (155):
XM_015295361, XM_015278056, XM_015295541, XM_015295543, XM_015295365, XM_015300462, XM_004950239, XM_015291436, XM_015285409, XM_015289202, XM_015287980, XM_015287605, XM_003640965, XM_015295366, XM_015278176, XM_015277342, XM_015284170, XM_015278173, XM_015278054, XM_015282279, XM_015283865, XM_015276553, XM_015284320, XM_015291440, XM_015279095,
XM_015277341, XM_015279846, XM_015295360, XM_015300463, XM_015286826, XM_015295017, XM_015275959, XM_004943237, XM_015295075, XM_015295993, XM_015294032, XM_004949035, XM_015286166, XM_015292964, XM_015279848, XM_015291439, XM_015283352, XM_417224, XM_015289203, XM_015278175, XM_015279799, XM_015295547, XM_004949276, XM_015293465, XM_015278612,
XM_015286810, XM_015285407, XM_015295367, XM_015288186, XM_015281046, XM_015282285, XM_015276514, XM_004935721, XM_015285406, XM_015282365, XM_015295028, XM_004941095, XM_015284323, XM_004935336, XM_015295542, XM_015278973, XM_015275283, XM_015285997, XM_015276768, XM_004937583, XM_015295544, XM_015300051, XM_015278177, XM_015285403, XM_015287341,
XM_015290507, XM_015295110, XM_015276619, XM_015292292, XM_015284169, XM_421376, XM_015278174, XM_015293455, NM_204666, XM_004935722, XM_004943030, XM_015295033, XM_015295540, XM_015295037, XM_015277337, XM_015287902, XM_015286007, XM_015284325, XM_015289636, XM_015287604, XM_015295055, XM_015288333, XM_015277127, XM_015293464, XM_015276556,
XM_015284324, XM_015292286, XM_015283485, XM_001232848, XM_015286004, XM_015289630, XM_015283483, XM_015276555, XM_015295548, XM_015282284, XM_015291438, XM_416117, XM_015276513, XM_015278178, XM_015279847, XM_001234328, XM_015284326, XM_015295105, XM_015293618, XM_423848, XM_015286360, XM_015283165, XM_015285411, XM_004941065, XM_015291435,
XM_015287606, XM_015284322, XM_015285405, XM_015279844, XM_015297325, XM_015283863, XM_015277334, XM_004941096, XM_015278614, XM_015279813, XM_015281398, XM_015288338, XM_015276512, XM_015294047, XM_015278058, XM_015295092, XM_015286820, XM_015289621, XM_015278055, XM_015278179, XM_015290375, XM_015276955, XM_015274672, XM_015292037, XM_015292963,
XM_015278610, XM_015288343, XM_015292281, XM_015277735, XM_015286003

microRNA: gga-miR-7480-5p
